Organism: Mus musculus
Source: MouseCyc, ConsensusPathDB

Genes (3):
Pgam1 Pgam2 Bpgm

Pathway: Rapoport-Luebering glycolytic shunt
